Relations of Homo sapiens FREM1 in curated interaction databases, through Pathway Commons

FREM1 interacts with DVL2 (BioGRID) [PMID 34299191]; FREM2 (IntAct) [PMID 29688405]; STK3 (BioGRID) [PMID 20562859].
FREM1 is in a complex with FREM2 (CORUM) [PMID 16880404].